# Schimke immuno-osseous dysplasia

Organism: Caenorhabditis elegans
Source: Alliance of Genome Resources disease annotations
Evidence codes: IEA electronic annotation; ISO sequence orthology

A spondyloepiphyseal dysplasia characterized by short stature with hyperpigmented macules, unusual facies, proteinuria with progressive renal failure, lymphopenia with recurrent infections, and cerebral ischaemia. It has material basis in mutations in the SMARCAL1 gene.

Associated genes (1):
- smrc-1 (SWI/SNF-related matrix-associated actin-dependent regulator of chromatin subfamily A-like protein 1 homolog): implicated via orthology, IEA based on Marcal1 (Dme), SMARCAL1 (Hsa), Smarcal1 (Mmu) | implicated, ISO PMID:30794539

Identifier: DOID:0060490
Synonyms: immunoosseous dysplasia Schimke type; Schimke immunoosseous dysplasia; Schimke syndrome; SIOD; SMARCAL1-RELATED DISORDER; spondyloepiphyseal dysplasia - nephrotic syndrome
Parent terms: is a autosomal recessive disease; is a spondyloepimetaphyseal dysplasia; is a nephrotic syndrome; is a arteriosclerosis; is a primary immunodeficiency disease; is a pulmonary embolism
